microRNA set: histone H3K27me2/H3K27me3 demethylase activity (GO:0071558)
Species: Mus musculus
Database: miEAA, GO Annotations indirect mature

microRNAs (32):
- mmu-miR-129-5p
- mmu-miR-136-5p
- mmu-miR-138-5p
- mmu-miR-148a-3p
- mmu-miR-155-5p
- mmu-miR-15a-5p
- mmu-miR-185-5p
- mmu-miR-1b-5p
- mmu-miR-297b-3p
- mmu-miR-3110-5p
- mmu-miR-329-3p
- mmu-miR-339-5p
- mmu-miR-362-3p
- mmu-miR-466a-3p
- mmu-miR-466b-3p
- mmu-miR-466c-3p
- mmu-miR-466d-3p
- mmu-miR-466e-3p
- mmu-miR-466f-3p
- mmu-miR-466i-3p
- mmu-miR-466m-3p
- mmu-miR-466n-3p
- mmu-miR-466o-3p
- mmu-miR-466p-3p
- mmu-miR-467f
- mmu-miR-467g
- mmu-miR-5125
- mmu-miR-541-5p
- mmu-miR-669f-3p
- mmu-miR-669m-3p
- mmu-miR-758-3p
- mmu-miR-7b-5p
